Organism: Rattus norvegicus
Source: miEAA, GO Annotations indirect mature

microRNAs (7):
- rno-let-7a-5p
- rno-let-7d-5p
- rno-let-7e-5p
- rno-miR-29b-1-5p
- rno-miR-378a-3p
- rno-miR-378a-5p
- rno-miR-494-3p

microRNA set: negative regulation of viral life cycle (GO:1903901)
